Organism: Homo sapiens
Source: Enrichr library Rummagene transcription factors
Set type: gene sets mined from supplementary tables of open-access papers
Resource: https://rummagene.com/

Genes (32):
SDCBP, INSIG2, ANK3, EGFR, CNTN1, LAMA3, S100A7, S100A7P3, NCOA1, NR1I2, COPS5, TNIP1, THRA, NR4A2, REG3A, REG3G, SPARC, TGM2, SCAP, TP53, SCHIP1, NDRG1, PRKCA, PRKCG, FGF2,
S100A7A, CASK, RXRB, EPHB2, THRB, S100B, PRKCB

Gene set: PMC4122099-651954.f1.pdf-79-THRA THRA
Study: PMC4122099
